Organism: Rattus norvegicus
Source: Gene Ontology annotations
Aspect: biological process
Evidence codes: IEA electronic annotation; ISO sequence orthology

Genes annotated directly (2):
- Cdkn1a (cyclin-dependent kinase inhibitor 1A): involved in, IEA
- Tp53 (tumor protein p53): acts upstream of or within, ISO | involved in, ISO

Shown not to apply (1):
- Grem1 (gremlin 1, DAN family BMP antagonist): involved in, ISO

Further genes annotated to more specific terms (82):
Wwox, Ddit4, Rpl26, Brca2, Rrp8, Topors, Casp6, Tp73, Pou4f1, Foxo3, Sirt1, Pdk2, Mdm4, Ppm1d, Phlda3, Ep300, E2f1, Ndufs6, Casp2, Tmem109, Batf, Perp, Hint1, Foxm1, Pou4f2,
Tp63, Bbc3, Cradd, Ndrg1, Pml, Pycard, Cables2, Msh2, Mif, Stk11, Atrx, Ercc2, Jmy, Snw1, Pcbp4, Triap1, Usp10, Bcl3, Mybbp1a, E2f7, Hipk2, Sesn2, Cdip1, Myo6, Mdm2,
Rps27l, Tp53bp2, Ddx5, Sp100, Aen, Muc1, Zfp385b, Slc39a13, Shisa5, Hipk1, Bok, Pmaip1, Chek2, Rps6ka6, Paxip1, Eda2r, Pidd1, Rbm38, Ppp1r13b, Slc39a7, E2f2, Tfap4, Atad5, Dyrk2, Bag6,
Fhit, Prap1, Bax, Kat5, Ppp2r5c, Usp28, Acer2

GO term: signal transduction by p53 class mediator
An intracellular signaling process that is induced by the cell cycle regulator phosphoprotein p53 or an equivalent protein.
Identifier: GO:0072331
Parent terms: is a intracellular signal transduction
Child terms with annotated genes: DNA damage response, signal transduction by p53 class mediator (41); intrinsic apoptotic signaling pathway by p53 class mediator (52)
